# SCAMP2

Organism: Homo sapiens
Source: Harmonizome dataset Pathway Commons Protein-Protein Interactions
Set type: interacting protein
Association: protein-protein associations from low-throughput or high-throughput protein-protein interaction data
Measurement: association by data aggregation

secretory carrier membrane protein 2. This gene product belongs to the SCAMP family of proteins which are secretory carrier membrane proteins. They function as carriers to the cell surface in post-golgi recycling pathways. Different family members are highly related products of distinct genes, and are usually expressed together. These findings suggest that the SCAMPs may function at the same site during vesicular transport rather than in separate pathways. [provided by RefSeq, Jul 2008] (NCBI Entrez Gene Database, 10066)

Genes (693):
ABI1, ABR, ACAP2, ACOT11, ACSF2, ACTN4, ADAM10, ADRM1, AGK, AHNAK, AIDA, AKT1S1, ANAPC7, ANKFY1, ANKRD11, ANXA1, ANXA11, ANXA2, ANXA3, ANXA4, ANXA5, ANXA6, ANXA7, ANXA9, AP1G1,
AP1M2, AP1S1, AP2A1, AP2A2, AP2B1, AP2M1, AP3B1, AP3D1, AP3M1, AP3S1, APPL2, ARAF, ARAP1, ARAP3, ARCN1, ARF1, ARF4, ARF6, ARFGEF1, ARFGEF2, ARFRP1, ARHGAP1, ARHGAP17, ARHGAP18, ARHGAP35,
ARHGAP8, ARHGEF1, ARHGEF10L, ARHGEF2, ARHGEF26, ARIH2, ARL1, ARL15, ARL2, ARL5A, ARL6IP1, ARL8A, ARL8B, ASAH1, ASPSCR1, ATG3, ATG5, ATG7, ATM, ATP4A, ATP6V0C, ATP6V0D1, ATP6V1A, ATP6V1B2, ATP6V1C1,
ATP6V1C2, ATP6V1D, ATP6V1E1, ATP6V1G1, ATP6V1H, ATR, BAIAP2, BAZ1A, BAZ1B, BCAP29, BCAP31, BCCIP, BET1, BIN1, BLOC1S1, BLOC1S2, BLOC1S4, BLOC1S5, BLOC1S6, BNIP1, CAB39, CACYBP, CADPS2, CALM1, CALR,
CANX, CASK, CCDC50, CCND1, CDC23, CDC42, CDC42BPB, CDC42BPG, CDC42SE2, CDC5L, CDIPT, CDK1, CDK11A, CDK4, CDK5, CENPV, CFL1, CHD3, CHD4, CHEK1, CHMP1A, CHMP1B, CHMP2A, CHMP5, CHMP6,
CHP1, CIB1, CISD2, CKAP5, CLASP2, CLCN7, CLN5, CLPB, CLTA, CLTC, CNN2, CNPY3, COG3, COG4, COG5, COMMD3, COPB1, COPB2, COPE, COPG1, COPZ1, CPLX1, CPNE1, CPNE3, CSNK1A1,
CSNK1D, CSNK2A2, CTNNB1, CTNND1, CTSA, CUX1, DCTN2, DCTN3, DGKK, DGKQ, DIAPH1, DIDO1, DNM1L, DNM2, DNMBP, DOCK1, DOCK5, DOCK6, DOP1B, DST, DTNBP1, DUSP3, DYNC1H1, DYNC1I2, DYNC1LI1,
DYNC1LI2, DYNLL1, DYNLRB1, ECSIT, EGFR, EHD1, EHD4, EIF2B1, EIF2B2, EIF2B3, EIF2B4, EIF2B5, EIF2D, ELMO3, EPB41L2, EPB41L5, EPHA2, EPHB2, EPS8, EPS8L2, EPS8L3, ERBB3, ERBIN, ERGIC1, ERGIC2,
ERGIC3, ERLIN1, ERLIN2, EXOC1, EXOC2, EXOC3, EXOC4, EXOC5, EXOC6, EXOC7, EXOC8, EXPH5, FERMT1, FGD3, FGD4, FIG4, FLII, FLNB, FLOT1, FNBP1L, FRMPD3, GAA, GADD45GIP1, GALC, GAPVD1,
GBA1, GBF1, GDI2, GIGYF2, GLYR1, GM2A, GNA11, GNAI1, GNAI2, GNAI3, GNAQ, GNAS, GNB1, GOLGA7, GOLIM4, GOLPH3, GOLPH3L, GOLT1B, GOPC, GOSR1, GOSR2, GPRC5A, GRB2, GRIPAP1, GRTP1,
GSK3B, GTPBP1, HAUS1, HAUS3, HAX1, HCFC1, HGS, HIP1, HIP1R, HLA-B, HLA-C, HOOK1, HOOK2, HSPA1B, HTT, ILK, ILKAP, IPCEF1, IQGAP1, IQGAP2, IQGAP3, IRF9, IST1, ITPK1, JAK1,
KHDRBS1, KIF11, KIF1A, KIF20B, KIF2A, KIF4A, KIF5B, KIFC1, KLC1, KLC2, KLC4, KNTC1, LAMP1, LAMP2, LAMTOR3, LANCL1, LEMD3, LGMN, LGR5, LIN7C, LMO7, LRBA, LRCH4, LRP10, LSG1,
LYN, MAD2L1, MAP1S, MAP2K2, MAP2K3, MAP2K4, MAPK1, MAPK13, MAPK14, MAPK3, MAPK7, MAPK8, MAPK8IP3, MAPKAPK2, MAPKAPK3, MAPRE1, MARK2, MCM2, MOB1B, MON2, MOSPD2, MTOR, MVB12A, MVP, MYH9,
MYO6, MYO7B, MYOF, NAAA, NAGLU, NAPA, NAPG, NCAPG, NCSTN, NEDD1, NEK6, NEK9, NEU1, NF1, NF2, NIBAN2, NKIRAS2, NRAS, NRBP1, NSF, NSMCE3, NUDC, NUP50, OSBP, OSBPL10,
OSBPL11, OSBPL3, OSBPL8, OXSR1, PACSIN2, PCTP, PCYOX1, PDCD4, PDCD6, PDCD6IP, PDS5A, PDS5B, PDZD8, PGAM5, PHB1, PHB2, PHLDA2, PHLDA3, PICK1, PIK3C2B, PIK3R1, PIK3R4, PIN1, PITPNA, PITPNB,
PITPNM1, PKN2, PLA2G4A, PLA2G4B, PLD1, PLD2, PLEC, PLEK2, PLEKHA1, PLEKHA2, PLEKHA5, PLEKHA7, PLEKHF2, PLEKHG3, PLEKHH1, PLIN3, PLS1, PMF1, PPM1A, PPM1B, PPP1CA, PPP1CB, PPP1R7, PPP1R9B, PPP2CA,
PPP2R1B, PPP2R2A, PPP4R3A, PPP5C, PPT1, PRAF2, PRKAA1, PRKAB1, PRKAG1, PRKAR2A, PRKCD, PRKDC, PSAP, PSEN1, PTK2, PTK2B, PTP4A1, PTPN1, PTPN6, PTPN9, RAB10, RAB11B, RAB13, RAB14, RAB17,
RAB18, RAB19, RAB1A, RAB1B, RAB20, RAB21, RAB23, RAB25, RAB2A, RAB33B, RAB35, RAB3GAP1, RAB3GAP2, RAB43, RAB5A, RAB5B, RAB5C, RAB6A, RAB7A, RAB8A, RAB9A, RABAC1, RABEP1, RABL2A, RABL3,
RABL6, RAC1, RACGAP1, RACK1, RALA, RALB, RAN, RANBP1, RANBP17, RANGAP1, RAP1A, RAP1GDS1, RAP2B, RAPGEF4, RASL11A, RB1, RBX1, REPS1, RHEB, RHOA, RHOF, RHOG, RHOT1, RHOT2, RIC8A,
RIF1, RIMS1, RIN1, RINT1, RMND1, ROCK1, RPS6KA1, RPS6KA3, RPS6KA4, RPS6KA5, RRAS, RRAS2, RSF1, RSU1, RTN3, RUFY1, SACM1L, SAR1A, SCAMP1, SCAMP3, SCAMP4, SCARB2, SCFD1, SCFD2, SCP2,
SCYL1, SDF4, SEC22B, SEC23A, SEC31A, SEC61A1, SEC61B, SEC61G, SEL1L, SELENBP1, SEPTIN10, SEPTIN11, SEPTIN14, SEPTIN2, SEPTIN7, SEPTIN8, SEPTIN9, SFT2D2, SFT2D3, SGK3, SH2D3A, SH3BP1, SH3GL2, SH3GLB1, SH3GLB2,
SHB, SHD, SIGMAR1, SKP1, SLC25A33, SLC30A9, SLC9A7, SMAD2, SMAD4, SMC1A, SMC2, SMC3, SMC4, SNAP23, SNAP29, SNAPIN, SNF8, SNPH, SNTB2, SNX1, SNX12, SNX13, SNX14, SNX15, SNX17,
SNX2, SNX27, SNX3, SNX4, SNX5, SNX6, SNX7, SNX8, SNX9, SPC25, SPECC1L, SPTBN1, ST3GAL3, STAG1, STAM, STAMBPL1, STARD10, STARD5, STARD7, STAT1, STAT3, STAT5A, STAT5B, STAT6, STEAP3,
STK38, STK39, STOML2, STX12, STX16, STX17, STX18, STX3, STX4, STX5, STX7, STXBP2, STXBP3, SWAP70, SYK, SYNE2, SYNJ2BP, TAGLN2, TAOK1, TAOK3, TAP1, TAP2, TBC1D1, TBC1D10B, TBC1D15,
TBC1D17, TBC1D4, TBC1D9B, TEC, TELO2, TFRC, TGFBRAP1, TJP1, TJP2, TLN1, TLN2, TM9SF1, TMED1, TMED10, TNFAIP8, TNK1, TOM1, TP53BP2, TPX2, TRAPPC3, TRAPPC4, TRAPPC5, TRIM24, TRIM28, TRRAP,
TSC1, TSG101, TTC19, TTI1, TUBGCP2, TXLNA, TXLNG, UBC, UCHL3, UHRF1, ULK3, UNC93B1, URGCP, USE1, USH1C, USO1, USP8, USP9X, VAC14, VAMP3, VAMP7, VAMP8, VAPA, VAPB, VASP,
VAV2, VIPAS39, VPS11, VPS16, VPS18, VPS25, VPS26A, VPS28, VPS29, VPS33A, VPS33B, VPS35, VPS36, VPS37B, VPS39, VPS45, VPS4A, VPS4B, VPS51, VPS52, VRK1, VTA1, VTI1A, WASF2, WASH2P,
WASHC2A, WASHC4, WASHC5, WASL, WDFY1, WDFY3, WLS, XPO4, XPO7, XPOT, YIF1A, YKT6, YWHAZ, ZFPL1, ZFYVE1, ZW10, ZWILCH, ZWINT

Link: http://www.ncbi.nlm.nih.gov/gene/10066
